GO term: Bcl3-Bcl10 complex
Species: Macaca mulatta
Database: Gene Ontology annotations
Description: A protein complex containing Bcl3 and Bcl10, which forms when Akt1 is activated by TNF-alpha to phosphorylate Bcl10; the Bcl3-Bcl10 complex is translocated to the nucleus.
Identifier: GO:0032996
Parent terms: is a intracellular protein-containing complex
Aspect: cellular component
Evidence codes: IBA biological aspect of ancestor; IEA electronic annotation

Genes annotated directly (1):
- BCL3 (BCL3 transcription coactivator): part of, IBA; IEA
